Organism: Mus musculus
Source: Gene Ontology annotations
Aspect: molecular function
Evidence codes: ISO sequence orthology; ISS sequence or structural similarity

Genes annotated directly (2):
- Unc93a (unc-93 homolog A): enables, ISS; ISO
- Unc93a2 (unc-93 homolog A2): enables, ISO

GO term: N-acetylglucosamine transmembrane transporter activity
Enables the transfer of N-acetylglucosamine from one side of a membrane to the other. The D isomer of N-acetylglucosamine is a common structural unit of glycoproteins in plants, bacteria and animals; it is often the terminal sugar of an oligosaccharide group of a glycoprotein.
Identifier: GO:0015572
Synonyms: D-GlcNAc transmembrane transporter activity; N-acetyl-D-glucosamine transmembrane transporter activity; N-acetylchitosamine transmembrane transporter activity
Parent terms: is a carbohydrate derivative transmembrane transporter activity
